Phenotype: increased microtubule binding
Species: Schizosaccharomyces pombe
Database: PomBase single-locus phenotype annotations
Description: A molecular function phenotype in which the binding of a protein to one or more microtubules occurs to a greater extent than normal. The affected protein may be encoded by the mutated gene, or by a different gene.
Identifier: FYPO:0007132
Parent terms: is a abnormal microtubule binding

Genes whose perturbation gives this phenotype (1):
- mal3 (microtubule-binding protein Mal3): mal3-Q89R (amino_acid_mutation, Not assayed or wild type, microscopy) PMID:22134091
